Gene list: Female external genitalia in individual with 46,XY karyotype
Species: Homo sapiens
Database: Enrichr library DisGeNET
Set type: genes associated with a disease
Resource: https://www.disgenet.org

Genes (15):
- GATA4 (GATA binding protein 4)
- AR (androgen receptor)
- NR0B1 (nuclear receptor subfamily 0 group B member 1)
- MAP3K1 (mitogen-activated protein kinase kinase kinase 1)
- VAMP7 (vesicle associated membrane protein 7)
- WT1 (WT1 transcription factor)
- SOX9 (SRY-box transcription factor 9)
- ZFPM2 (zinc finger protein, FOG family member 2)
- HSD3B2 (hydroxy-delta-5-steroid dehydrogenase, 3 beta- and steroid delta-isomerase 2)
- WWOX (WW domain containing oxidoreductase)
- POR (cytochrome p450 oxidoreductase)
- CYP11A1 (cytochrome P450 family 11 subfamily A member 1)
- SRY (sex determining region Y)
- NR5A1 (nuclear receptor subfamily 5 group A member 1)
- DMRT3 (doublesex and mab-3 related transcription factor 3)
